X-linked spondyloepiphyseal dysplasia tarda
Xenopus tropicalis, Alliance of Genome Resources disease annotations

A spondyloepiphyseal dysplasia that is characterized by impaired growth of bones of the spine and the ends of long bones in the arms and legs and has material basis in mutation in the SEDL gene on chromosome Xp22.

Identifier: DOID:0080362
Synonyms: SED tarda, X-linked; X-linked SED; X-linked SEDT
Parent terms: is a spinal disease; is a X-linked recessive disease; is a spondyloepiphyseal dysplasia tarda
Evidence codes: IEA electronic annotation

Associated genes (1):
- trappc2 (trafficking protein particle complex subunit 2): implicated via orthology, IEA based on TRAPPC2 (Hsa), TRS20 (Sce)
